Relations of Homo sapiens DMTN in curated interaction databases, through Pathway Commons

DMTN interacts with ACTB (BioGRID/HPRD) [PMID 8341682, 34079125]; ACTC1 (HPRD) [PMID 12011427]; APP (BioGRID) [PMID 21832049]; ATE1 (BioGRID) [PMID 33961781]; ATG16L1 (BioGRID) [PMID 37689310]; CEP76 (IntAct/BioGRID) [PMID 32296183]; CPA3 (BioGRID) [PMID 33961781]; DISC1 (BIND) [PMID 14623284]; DPP9 (IntAct/BioGRID) [PMID 26186194, 28514442, 33961781]; DYNC1LI2 (IntAct/BioGRID/HPRD) [PMID 16169070]; EPB42 (HPRD) [PMID 8608138]; GOLGA2 (IntAct/BioGRID) [PMID 25416956]; GRB14 (BIND) [PMID 14623284]; MAPT (IntAct) [PMID 35063084]; MIB2 (BioGRID) [PMID 33961781]; MOV10 (BioGRID) [PMID 22658674]; MYC (BioGRID) [PMID 35013218]; NEDD4L (BioGRID) [PMID 19953087]; NUP188 (BioGRID) [PMID 26186194]; NXF1 (BioGRID) [PMID 22658674]; PKM (IntAct) [PMID 24606918]; PRKACA (HPRD) [PMID 7615546]; PRKD2 (BioGRID) [PMID 30652415]; PROCR (IntAct/BioGRID/HPRD) [PMID 16169070]; PTOV1 (IntAct/BioGRID/HPRD) [PMID 16169070].
DMTN interacts with SFN (IntAct/BioGRID) [PMID 33961781, 36931259]; SHMT2 (BioGRID) [PMID 22658674]; SNCA (BioGRID) [PMID 18541383]; SNRPD2 (IntAct/HPRD) [PMID 16169070]; SPTB (HPRD) [PMID 8341682]; TEX11 (IntAct/BioGRID) [PMID 32296183]; TRAF2 (IntAct/BioGRID) [PMID 32296183]; TRAPPC10 (BioGRID) [PMID 26186194]; UBR1 (IntAct/BioGRID) [PMID 26186194, 28514442, 33961781]; YWHAB (IntAct/BioGRID) [PMID 24255178, 28514442, 33961781, 36931259]; YWHAE (IntAct/BioGRID) [PMID 26186194, 28514442, 33961781, 36931259]; YWHAG (IntAct/BioGRID) [PMID 28514442, 33961781, 36931259]; YWHAH (IntAct/BioGRID) [PMID 28514442, 33961781, 36931259]; YWHAQ (IntAct/BioGRID) [PMID 33961781, 36931259]; YWHAZ (IntAct/BioGRID) [PMID 26186194, 28514442, 33961781, 36931259].
DMTN is in a complex with ADD2 (CORUM) [PMID 18347014]; SLC2A1 (CORUM) [PMID 18347014]; SYNE1 (CORUM) [PMID 22927433].